Organism: Homo sapiens
Source: miEAA, miRPathDB Reactome mature

microRNAs (6):
hsa-miR-130a-3p hsa-miR-301a-3p hsa-miR-301b-3p hsa-miR-3666 hsa-miR-4295 hsa-miR-454-3p

microRNA set: ROS and RNS production in phagocytes
